# Camera-type Eye Development (GO:0043010)

Organism: Homo sapiens
Source: Enrichr library GO Biological Process 2026
Set type: genes annotated to a Gene Ontology biological process
Resource: http://www.geneontology.org/

Genes (40):
ALDH1A3, C12orf57, CACNA1C, CEP290, CRYBA4, CYP1B1, DAG1, DMD, DTNB, EFEMP1, FBN1, FBN2, FOXE3, FOXL2, HES5, IFT122, NES, NEUROD4, NF1, PAX2, PITX2, PRSS56, RAB3GAP1, SGCA, SGCB,
SGCD, SGCG, SHROOM2, SKI, SNTA1, SNTB1, SOX11, SOX12, SOX4, SSPN, STRA6, TENM3, TSKU, VEGFA, WT1
